HNRNPU (Homo sapiens): relations recorded in curated interaction databases (part 2 of 2)

HNRNPU interacts with PLEKHA4 (BioGRID) [PMID 31091453]; PLK1 (BioGRID) [PMID 25986610]; PML (BioGRID) [PMID 18212063, 34795231]; PNKP (BioGRID) [PMID 15385968]; PNO1 (IntAct/BioGRID) [PMID 26496610]; POC1B (BioGRID) [PMID 26496610]; POC5 (IntAct) [PMID 35709258]; POLR2A (BioGRID/HPRD) [PMID 10490622, 15711563, 16055720, 18710935, 21235343, 35831314]; POLR2B (HPRD) [PMID 16055720]; POLR2C (HPRD) [PMID 16055720]; POLR2E (HPRD) [PMID 16055720]; POLR2J (BioGRID) [PMID 17643375]; POLR2M (HPRD) [PMID 16055720]; POLR3A (HPRD) [PMID 16055720]; POP1 (IntAct/BioGRID) [PMID 26496610]; POU2F1 (BioGRID) [PMID 27465491]; POU3F4 (HPRD) [PMID 9105675]; PPIE (BioGRID) [PMID 27684187]; PPP2R2B (IntAct) [PMID 19156129]; PPP4R2 (BioGRID) [PMID 35831314]; PPP4R3B (BioGRID) [PMID 26344197, 35831314]; PPT1 (BioGRID) [PMID 26217791]; PRC1 (BioGRID) [PMID 31586073]; PRDM2 (IntAct/BioGRID) [PMID 30021884]; PRKCSH (BioGRID) [PMID 35831314].
HNRNPU interacts with PRKDC (IntAct/DIP/HPRD) [PMID 15848144, 20080577, 24502978]; PRKN (BioGRID) [PMID 24244333, 32929329, 35256949, 35509820]; PRMT1 (BioGRID/HPRD) [PMID 11850402, 33961781, 34728620, 35271311, 35831314]; PRMT5 (BioGRID) [PMID 35831314]; PRMT8 (IntAct/BioGRID) [PMID 18320585, 26186194, 28514442, 33961781]; PRPF4 (BioGRID) [PMID 22939629]; PRPF40A (BioGRID) [PMID 16055720]; PRPF8 (BioGRID/HPRD) [PMID 15848144, 16055720, 22939629, 28515276, 35831314]; PRPH (BioGRID) [PMID 22939629]; PRR3 (IntAct/BioGRID) [PMID 26496610]; PSMD6 (BioGRID) [PMID 26344197]; PSME1 (BioGRID) [PMID 35831314]; PSPC1 (BioGRID) [PMID 35271311]; PTBP1 (BioGRID) [PMID 22863883, 22939629]; PTCD1 (BioGRID) [PMID 22939629, 33961781]; PTCD3 (BioGRID) [PMID 33961781]; PTEN (BioGRID) [PMID 21532586]; PTPN1 (BioGRID) [PMID 22939629]; PTPN11 (HPRD) [PMID 8943344]; PUM3 (IntAct/BioGRID) [PMID 26496610]; PWP2 (IntAct) [PMID 24502978]; RAB1A (IntAct) [PMID 24502978]; RAB2A (BioGRID) [PMID 26344197]; RAB5A (IntAct/BioGRID) [PMID 31980649]; RAD17 (IntAct/BioGRID) [PMID 30021884].
HNRNPU interacts with RAD21 (BioGRID) [PMID 22145905]; RALY (IntAct/BioGRID) [PMID 22939629, 24502978, 35831314]; RALYL (IntAct) [PMID 24502978]; RAN (BioGRID) [PMID 35271311]; RAPGEF2 (HPRD) [PMID 16055720]; RARA (BioGRID) [PMID 18212063, 20431927, 22939629, 26496610]; RB1 (BioGRID) [PMID 35831314]; RB1CC1 (BioGRID) [PMID 34226595]; RBBP4 (DIP) [PMID 20080577]; RBBP7 (DIP) [PMID 20080577]; RBM14 (BioGRID) [PMID 35271311]; RBM28 (IntAct/BioGRID) [PMID 26496610]; RBM34 (IntAct/BioGRID) [PMID 26496610]; RBM39 (BioGRID) [PMID 16051665, 22939629, 28302793, 35271311]; RBM42 (BioGRID) [PMID 35271311]; RBM45 (IntAct/BioGRID) [PMID 26979993, 33961781]; RBM8A (BioGRID) [PMID 35271311]; RBPMS2 (IntAct/BioGRID) [PMID 32296183]; RBX1 (BioGRID) [PMID 30349055]; RC3H1 (BioGRID) [PMID 26170170, 30209976]; RC3H2 (BioGRID) [PMID 30209976]; RCC1L (BioGRID) [PMID 22939629]; RCHY1 (BioGRID) [PMID 34091597]; RCOR1 (BioGRID) [PMID 35831314]; RDX (BioGRID) [PMID 35831314].
HNRNPU interacts with RECQL4 (BioGRID) [PMID 29229926]; RELA (IntAct) [PMID 14743216]; RELB (IntAct) [PMID 14743216]; REST (BioGRID) [PMID 27976729]; REXO4 (IntAct/BioGRID) [PMID 26496610]; RFC1 (IntAct/BioGRID) [PMID 26496610]; RFC2 (IntAct/BioGRID) [PMID 26496610]; RFC3 (IntAct/BioGRID) [PMID 26496610]; RFC4 (IntAct/BioGRID) [PMID 22863883, 22939629, 26496610]; RFC5 (IntAct/BioGRID) [PMID 26496610]; RHOB (BioGRID) [PMID 22939629]; RIC1 (IntAct) [PMID 24502978]; RIN3 (BioGRID) [PMID 32552912]; RIOK1 (BioGRID) [PMID 21081503]; RIOK2 (IntAct/BioGRID) [PMID 26496610]; RIOX1 (IntAct/BioGRID) [PMID 26496610]; RIOX2 (IntAct/BioGRID) [PMID 26496610]; RNF113A (BioGRID) [PMID 35819319]; RNF123 (BioGRID) [PMID 29676528]; RNF146 (BioGRID) [PMID 21825151]; RNF169 (BioGRID) [PMID 28325877]; RNF2 (BioGRID) [PMID 24457600]; RNF31 (BioGRID) [PMID 27545878]; RNF4 (BioGRID) [PMID 29180619]; RNF8 (BioGRID) [PMID 35831895].
HNRNPU interacts with RNPS1 (BioGRID) [PMID 22939629]; RO60 (BioGRID) [PMID 35831314]; RPA1 (BioGRID) [PMID 24332808]; RPA2 (BioGRID) [PMID 24332808]; RPA3 (BioGRID) [PMID 24332808]; RPAP2 (HPRD) [PMID 16055720]; RPAP3 (HPRD) [PMID 16055720]; RPL10 (IntAct/BioGRID) [PMID 26496610]; RPL10A (IntAct/BioGRID) [PMID 26496610]; RPL10L (BioGRID) [PMID 22939629]; RPL11 (IntAct/BioGRID) [PMID 26496610]; RPL12 (BioGRID) [PMID 22939629]; RPL13 (IntAct/BioGRID) [PMID 26496610]; RPL13A (IntAct/BioGRID) [PMID 26496610]; RPL15 (IntAct/BioGRID) [PMID 26496610]; RPL17 (IntAct/BioGRID) [PMID 26496610]; RPL18 (IntAct/BioGRID) [PMID 22939629, 26344197, 26496610]; RPL18A (IntAct/BioGRID) [PMID 22939629, 26496610]; RPL19 (IntAct/BioGRID) [PMID 22939629, 26496610]; RPL21 (IntAct/BioGRID) [PMID 26496610]; RPL22 (IntAct/BioGRID) [PMID 26344197, 26496610]; RPL23 (IntAct/BioGRID) [PMID 26496610]; RPL23A (IntAct/BioGRID) [PMID 22863883, 22939629, 26496610]; RPL24 (IntAct/BioGRID) [PMID 26496610]; RPL26 (IntAct) [PMID 26496610].
HNRNPU interacts with RPL27 (IntAct/BioGRID) [PMID 26496610]; RPL27A (IntAct/BioGRID) [PMID 26496610]; RPL28 (IntAct/BioGRID) [PMID 26496610]; RPL3 (IntAct/BioGRID) [PMID 26496610]; RPL30 (IntAct/BioGRID) [PMID 22939629, 26496610]; RPL32 (IntAct/BioGRID) [PMID 26496610]; RPL35 (BioGRID) [PMID 22863883]; RPL36 (IntAct/BioGRID) [PMID 26496610]; RPL36A (IntAct/BioGRID) [PMID 26496610]; RPL4 (IntAct/BioGRID) [PMID 26496610]; RPL5 (IntAct/BioGRID) [PMID 22939629, 26496610]; RPL6 (IntAct/BioGRID) [PMID 22939629, 26496610]; RPL7 (IntAct/BioGRID) [PMID 22939629, 26496610]; RPL7A (IntAct/BioGRID) [PMID 22939629, 26496610]; RPL8 (IntAct/BioGRID) [PMID 26496610]; RPL9 (IntAct/BioGRID) [PMID 26496610]; RPL9P7 (IntAct/BioGRID) [PMID 26496610]; RPL9P8 (IntAct/BioGRID) [PMID 26496610]; RPLP0 (IntAct/BioGRID) [PMID 22939629, 26496610, 35831314]; RPLP1 (BioGRID) [PMID 22939629]; RPLP2 (BioGRID) [PMID 22939629, 26344197]; RPN1 (BioGRID) [PMID 26344197]; RPP25L (IntAct/BioGRID) [PMID 26496610]; RPP38 (IntAct/BioGRID) [PMID 26496610]; RPS10 (IntAct/BioGRID) [PMID 26496610].
HNRNPU interacts with RPS11 (IntAct/BioGRID) [PMID 22939629, 26496610]; RPS12 (IntAct/BioGRID) [PMID 26496610]; RPS13 (IntAct/BioGRID) [PMID 22939629, 26496610]; RPS14 (IntAct/BioGRID) [PMID 22939629, 26496610]; RPS15 (IntAct/BioGRID) [PMID 26496610, 33961781]; RPS15A (IntAct/BioGRID) [PMID 22939629, 26496610]; RPS16 (IntAct/BioGRID) [PMID 22939629, 26496610, 35271311]; RPS17 (IntAct/BioGRID) [PMID 26496610]; RPS18 (IntAct/BioGRID) [PMID 26496610]; RPS19 (IntAct/BioGRID) [PMID 26496610]; RPS2 (IntAct/BioGRID) [PMID 22939629, 26496610]; RPS21 (IntAct/BioGRID) [PMID 26496610]; RPS23 (BioGRID) [PMID 22939629]; RPS24 (IntAct/BioGRID) [PMID 22939629, 26496610]; RPS25 (IntAct/BioGRID) [PMID 26344197, 26496610]; RPS26 (BioGRID) [PMID 22939629]; RPS27 (IntAct/BioGRID) [PMID 22863883, 26496610]; RPS27A (IntAct/BioGRID) [PMID 24502978, 26496610]; RPS29 (IntAct/BioGRID) [PMID 22863883, 26344197, 26496610]; RPS3 (IntAct/BioGRID) [PMID 22939629, 26496610, 35831314]; RPS3A (IntAct/BioGRID/HPRD) [PMID 16055720, 26344197, 26496610, 35831314]; RPS4X (IntAct/BioGRID) [PMID 22939629, 26496610]; RPS5 (IntAct/BioGRID) [PMID 26496610]; RPS6 (IntAct/BioGRID) [PMID 22863883, 22939629, 26496610, 35831314]; RPS6KA3 (IntAct/BioGRID) [PMID 31980649].
HNRNPU interacts with RPS6KB2 (BioGRID) [PMID 25324306]; RPS7 (IntAct/BioGRID) [PMID 26496610]; RPS8 (IntAct/BioGRID) [PMID 22939629, 26496610]; RPS9 (IntAct/BioGRID) [PMID 26496610, 35831314]; RPSA (BioGRID) [PMID 26496610]; RPUSD4 (BioGRID) [PMID 33961781]; RRP12 (IntAct/BioGRID) [PMID 26496610, 35271311]; RRP15 (IntAct/BioGRID) [PMID 26496610]; RRP1B (IntAct/BioGRID) [PMID 20926688, 26496610]; RRP7A (BioGRID) [PMID 22939629]; RRS1 (BioGRID) [PMID 22939629]; RSL1D1 (IntAct/BioGRID) [PMID 22939629, 26496610]; RTCB (IntAct/BioGRID) [PMID 26496610, 35271311]; RTRAF (IntAct/BioGRID) [PMID 22863883, 26496610]; RUNX1 (BioGRID) [PMID 28533407]; RUVBL1 (DIP) [PMID 20080577]; RUVBL2 (DIP/BioGRID) [PMID 17643375, 20080577]; S100A9 (BioGRID) [PMID 22939629]; SAFB (BioGRID) [PMID 26344197]; SAMD1 (IntAct/BioGRID) [PMID 26496610]; SAP130 (BioGRID) [PMID 35831314]; SAP18 (BioGRID) [PMID 22939629]; SART1 (BioGRID) [PMID 22939629]; SART3 (BioGRID) [PMID 33961781, 35271311]; SBDS (BioGRID) [PMID 19602484].
HNRNPU interacts with SBF2 (IntAct/BioGRID) [PMID 30021884]; SCARNA22 (BioGRID) [PMID 22751105]; SEC61B (HPRD) [PMID 12840015]; SEM1 (BioGRID) [PMID 24515614]; SEPTIN2 (BioGRID) [PMID 22939629]; SEPTIN7 (BioGRID) [PMID 22939629]; SERBP1 (IntAct/BioGRID) [PMID 26496610]; SERTAD1 (IntAct/BioGRID) [PMID 30021884]; SF3A1 (BioGRID) [PMID 22939629, 35271311]; SF3A2 (IntAct/BioGRID) [PMID 17332742]; SF3B1 (HPRD) [PMID 15848144]; SF3B3 (IntAct/HPRD) [PMID 15848144, 24502978]; SFN (IntAct/BioGRID) [PMID 15778465]; SFPQ (BioGRID/HPRD) [PMID 12840015, 15848144, 35831314]; SH3GL1 (BioGRID) [PMID 35831314]; SH3GL3 (IntAct/BioGRID) [PMID 30021884]; SHC1 (BioGRID) [PMID 24189400]; SKIC3 (IntAct/BioGRID) [PMID 26496610]; SKOR1 (IntAct) [PMID 24502978]; SLC25A17 (BioGRID) [PMID 22939629]; SLC25A32 (BioGRID) [PMID 22939629]; SLC25A5 (IntAct/BioGRID) [PMID 24502978, 26344197]; SLC35A5 (IntAct/BioGRID) [PMID 30021884]; SLC44A4 (IntAct/BioGRID) [PMID 30021884]; SLC7A5 (BioGRID) [PMID 22939629].
HNRNPU interacts with SMARCA5 (IntAct/BioGRID) [PMID 26496610]; SMARCAD1 (BioGRID) [PMID 21549307]; SMARCC1 (HPRD) [PMID 16055720]; SMC1A (BioGRID) [PMID 31010829]; SMC3 (BioGRID) [PMID 31010829]; SMC4 (BioGRID) [PMID 35831314]; SMN1 (IntAct/HPRD) [PMID 8670859]; SMN2 (IntAct/HPRD) [PMID 8670859]; SMU1 (BioGRID) [PMID 22939629]; SMURF1 (BioGRID) [PMID 23184937]; SNAI1 (BioGRID) [PMID 29331416]; SNCA (BioGRID) [PMID 36634849]; SND1 (IntAct/BioGRID) [PMID 22863883, 22939629, 26496610]; SNIP1 (BioGRID) [PMID 30404004]; SNRNP200 (BioGRID/HPRD) [PMID 15848144, 22939629, 35831314]; SNRNP70 (BioGRID) [PMID 22939629, 29802200]; SNRPA (IntAct/BioGRID) [PMID 22939629, 30021884, 35271311]; SNRPA1 (BioGRID/HPRD) [PMID 15848144, 22939629]; SNRPB (BioGRID) [PMID 35271311]; SNRPC (BioGRID) [PMID 35271311]; SNRPD1 (BioGRID) [PMID 22939629, 35831314]; SNRPF (BioGRID) [PMID 35271311]; SNU13 (BioGRID) [PMID 22939629]; SNW1 (IntAct/BioGRID/HPRD) [PMID 12840015, 20467437, 35831314]; SORCS2 (IntAct/BioGRID) [PMID 30021884].
HNRNPU interacts with SOX2 (BioGRID) [PMID 21280222]; SPAG9 (BioGRID) [PMID 35831314]; SPATS2 (IntAct/BioGRID) [PMID 26496610]; SPATS2L (IntAct/BioGRID) [PMID 26496610]; SPDL1 (BioGRID) [PMID 30258100]; SPOP (BioGRID) [PMID 32905556]; SPPL3 (BioGRID) [PMID 33961781]; SPRTN (BioGRID) [PMID 33567341]; SRA1 (BioGRID) [PMID 35831314]; SRBD1 (IntAct/BioGRID) [PMID 26496610]; SREK1 (BioGRID/HPRD) [PMID 14559993]; SRP72 (IntAct/BioGRID) [PMID 26496610]; SRP9 (BioGRID) [PMID 35271311]; SRPK1 (BioGRID) [PMID 35831314]; SRRM2 (BioGRID) [PMID 22939629]; SRSF1 (BioGRID/HPRD) [PMID 15848144, 22939629]; SRSF11 (BioGRID) [PMID 22939629]; SRSF3 (BioGRID) [PMID 22939629]; SRSF7 (BioGRID/HPRD) [PMID 16055720, 22939629]; SSBP1 (BioGRID) [PMID 19759019]; SSRP1 (BioGRID) [PMID 35271311]; STAG2 (BioGRID) [PMID 31010829]; STAU1 (IntAct/BioGRID/HPRD) [PMID 15121898, 15303970, 23125841, 35831314]; STAU2 (IntAct/BioGRID) [PMID 26496610]; STK24 (BioGRID) [PMID 35831314].
HNRNPU interacts with STRBP (BioGRID) [PMID 33961781]; STXBP3 (IntAct/BioGRID) [PMID 30021884]; SUMO2 (BioGRID) [PMID 32786267]; SUPT16H (IntAct/BioGRID) [PMID 26496610]; SUPV3L1 (BioGRID) [PMID 33961781]; SURF6 (IntAct/BioGRID) [PMID 26496610]; SYK (HPRD) [PMID 7831290]; SYNCRIP (IntAct/BioGRID) [PMID 22365833, 22863883, 26344197, 26496610, 35831314]; TADA1 (IntAct/BioGRID) [PMID 26496610]; TAF15 (IntAct/BioGRID) [PMID 29884807, 30021884, 35831314]; TANK (IntAct) [PMID 14743216]; TARDBP (IntAct/BioGRID) [PMID 20020773, 32814053, 35831314]; TBL3 (IntAct/BioGRID) [PMID 26496610]; TCERG1 (BioGRID) [PMID 16055720]; TCOF1 (HPRD) [PMID 15848144]; TERF2IP (BioGRID) [PMID 35831314]; TFCP2 (BioGRID) [PMID 31501420]; TGFB1 (BioGRID) [PMID 27684187]; THAP11 (IntAct/BioGRID) [PMID 26496610]; THRAP3 (BioGRID/HPRD) [PMID 16055720, 22939629]; TIA1 (HPRD) [PMID 12855701]; TIAL1 (HPRD) [PMID 12855701]; TIPARP (BioGRID) [PMID 35439318]; TMEM139 (IntAct/BioGRID) [PMID 30021884]; TMEM41B (BioGRID) [PMID 30352685].
HNRNPU interacts with TMF1 (IntAct) [PMID 24502978]; TMPO (BioGRID) [PMID 28902428]; TMX2 (BioGRID) [PMID 22939629]; TNF (BioGRID) [PMID 27545878]; TNFAIP8L1 (BioGRID) [PMID 35152003]; TNFRSF1B (IntAct) [PMID 14743216]; TNS3 (IntAct) [PMID 31585087]; TOM1L1 (IntAct/BioGRID) [PMID 30021884]; TOP1 (IntAct/BioGRID/HPRD) [PMID 15848144, 35271311]; TOP2A (IntAct/BioGRID/HPRD) [PMID 15848144, 26496610]; TOP3B (BioGRID) [PMID 34329467]; TP53 (BioGRID) [PMID 23443559, 31152661, 32807901]; TPBG (BioGRID) [PMID 22939629]; TPD52 (BioGRID) [PMID 26496610]; TPR (BioGRID) [PMID 22939629]; TPX2 (BioGRID) [PMID 25986610]; TRA2A (BioGRID) [PMID 22939629]; TRA2B (BioGRID) [PMID 22939629]; TRAF3 (BioGRID) [PMID 36752613]; TRIM24 (BioGRID) [PMID 35803934]; TRIM25 (IntAct/BioGRID) [PMID 22810585, 29117863]; TRIM28 (BioGRID) [PMID 29955894]; TRIM29 (BioGRID) [PMID 26381412]; TRIM31 (BioGRID) [PMID 34650049]; TRIM37 (BioGRID) [PMID 33194618].
HNRNPU interacts with TRIM55 (BioGRID) [PMID 22939629]; TRIM58 (BioGRID) [PMID 34954155]; TRIM63 (IntAct) [PMID 31391242]; TRIM67 (BioGRID) [PMID 36215168]; TRIP10 (BioGRID) [PMID 26344197]; TRIP4 (BioGRID) [PMID 27684187]; TRMT1L (IntAct/BioGRID) [PMID 26496610]; TRUB2 (IntAct/BioGRID) [PMID 26496610, 33961781]; TSR1 (IntAct/BioGRID) [PMID 26496610, 35271311]; TTC33 (IntAct/BioGRID) [PMID 30021884]; TUBA1A (IntAct) [PMID 27291054]; TUBB (BioGRID/HPRD) [PMID 12840015, 35831314]; TUBB3 (IntAct) [PMID 27291054]; TUBB4A (HPRD) [PMID 12840015]; TUBG1 (BioGRID) [PMID 23443559]; TUBGCP3 (BioGRID) [PMID 23443559]; TUBGCP4 (BioGRID) [PMID 23443559]; TXNDC16 (IntAct/BioGRID) [PMID 22119785]; U2AF1 (BioGRID) [PMID 22939629]; U2AF2 (BioGRID) [PMID 22939629, 26641092]; UBA52 (IntAct/BioGRID) [PMID 26496610]; UBASH3B (BioGRID) [PMID 24189400]; UBB (BioGRID) [PMID 26496610]; UBC (BioGRID) [PMID 16196087, 26496610]; UBE2I (BioGRID) [PMID 19596686].
HNRNPU interacts with UBE4A (BioGRID) [PMID 35831314]; UBL4A (BioGRID) [PMID 23246001]; UBQLN2 (IntAct/BioGRID) [PMID 25616961, 30442662]; UBR5 (BioGRID/HPRD) [PMID 12840015, 35831314]; UBTF (IntAct/BioGRID) [PMID 26496610]; UBXN6 (BioGRID) [PMID 22337587]; UFL1 (BioGRID) [PMID 32807901]; UHRF1 (IntAct/BioGRID) [PMID 26496610]; UNK (BioGRID) [PMID 25737280]; UPF1 (BioGRID) [PMID 22939629, 35271311]; UPP1 (BioGRID) [PMID 35831314]; URI1 (HPRD) [PMID 16055720]; USE1 (IntAct) [PMID 19369418]; USP10 (BioGRID) [PMID 32382008]; USP11 (BioGRID) [PMID 33567341]; USP14 (BioGRID) [PMID 30425250]; USP15 (BioGRID) [PMID 35831314]; USP36 (IntAct/BioGRID) [PMID 26496610]; USP39 (BioGRID) [PMID 22939629, 35627203]; UTP14A (BioGRID) [PMID 22939629]; UTP18 (IntAct/BioGRID) [PMID 26496610]; UTP23 (IntAct/BioGRID) [PMID 26496610]; VAT1 (BioGRID) [PMID 35831314]; VCAM1 (IntAct/BioGRID) [PMID 19738201, 22623428]; VDAC2 (BioGRID) [PMID 22939629].
HNRNPU interacts with VHL (BioGRID) [PMID 21942715]; VIRMA (BioGRID) [PMID 29507755]; VRK1 (BioGRID) [PMID 28927264]; VRK3 (BioGRID) [PMID 28927264]; VTN (BioGRID) [PMID 22939629]; WBP2 (HPRD) [PMID 16055720]; WBP4 (IntAct/BioGRID) [PMID 16055720]; WDHD1 (BioGRID) [PMID 35831314]; WDR18 (BioGRID) [PMID 22939629]; WDR3 (IntAct/BioGRID) [PMID 26496610]; WDR36 (IntAct/BioGRID) [PMID 26496610]; WDR5 (BioGRID) [PMID 33022573]; WRAP53 (BioGRID) [PMID 26344197]; WTAP (IntAct/BioGRID) [PMID 29507755]; WWOX (BioGRID) [PMID 24550385]; WWP2 (BioGRID) [PMID 31048545]; XRCC5 (DIP) [PMID 20080577]; XRCC6 (DIP) [PMID 20080577]; XRN2 (IntAct/BioGRID) [PMID 26496610]; YAP1 (BioGRID/HPRD) [PMID 15096513, 27684187, 31501420]; YARS2 (BioGRID) [PMID 33961781]; YBX1 (IntAct/BioGRID/HPRD) [PMID 16055720, 22118625, 22863883, 22939629, 35271311, 35831314]; YBX3 (BioGRID) [PMID 22863883]; YTHDC1 (BioGRID) [PMID 33961781]; YTHDC2 (IntAct/BioGRID) [PMID 26496610].
HNRNPU interacts with YTHDF2 (BioGRID) [PMID 36752613]; YWHAE (BioGRID) [PMID 35831314]; YWHAQ (BioGRID) [PMID 35831314]; YWHAZ (IntAct) [PMID 15161933]; ZBTB18 (IntAct) [PMID 35800763]; ZBTB7A (BioGRID) [PMID 26446488]; ZC3H14 (IntAct/BioGRID) [PMID 30021884]; ZC3H18 (IntAct/BioGRID) [PMID 22939629, 29298432]; ZEB1 (BioGRID) [PMID 34462429]; ZFP36L2 (BioGRID) [PMID 29449217]; ZFR (BioGRID) [PMID 33961781]; ZFYVE21 (BioGRID) [PMID 20890123]; ZNF35 (IntAct/BioGRID) [PMID 30021884]; ZNF442 (IntAct/BioGRID) [PMID 30021884]; ZNF622 (IntAct/BioGRID) [PMID 26496610]; ZNF689 (BioGRID/HPRD) [PMID 16568080]; ZRANB1 (BioGRID) [PMID 35944360].
HNRNPU is affected by messenger RNA (IntAct) [PMID 11278713, 12024010, 14681455, 19029303, 23640942].
HNRNPU is in a complex with ABCF2 (CORUM) [PMID 12840015]; ACTA2 (CORUM) [PMID 12777385]; ACTB (CORUM) [PMID 17620012]; ACTG2 (CORUM) [PMID 12777385]; ALYREF (CORUM) [PMID 11991638]; API5 (CORUM) [PMID 17620012]; AQR (CORUM) [PMID 11991638]; BANF2 (CORUM) [PMID 17620012]; BRIX1 (CORUM) [PMID 12777385]; C1QBP (CORUM) [PMID 17620012]; CACTIN (CORUM) [PMID 11991638]; CDC40 (CORUM) [PMID 11991638]; CDC5L (CORUM) [PMID 11991638, 12840015]; CKB (CORUM) [PMID 17620012]; CRNKL1 (CORUM) [PMID 11991638]; CWC15 (CORUM) [PMID 11991638]; CWC22 (CORUM) [PMID 11991638]; CWC27 (CORUM) [PMID 11991638]; DDB1 (CORUM) [PMID 12840015]; DDX1 (CORUM) [PMID 15531877]; DDX17 (CORUM) [PMID 15531877, 17765891]; DDX21 (CORUM) [PMID 12777385]; DDX23 (CORUM) [PMID 11991638, 12840015]; DDX39A (CORUM) [PMID 17620012]; DDX3X (CORUM) [PMID 15531877].
HNRNPU is in a complex with DDX41 (CORUM) [PMID 11991638]; DDX5 (CORUM) [PMID 11991638, 15531877, 17765891]; DGCR8 (CORUM) [PMID 15531877, 17765891]; DHX15 (CORUM) [PMID 15531877]; DHX35 (CORUM) [PMID 11991638]; DHX38 (CORUM) [PMID 11991638]; DHX8 (CORUM) [PMID 11991638]; DHX9 (IntAct/CORUM) [PMID 11278713, 12024010, 12777385, 14681455, 17765891, 19029303 and 1 more]; DROSHA (CORUM) [PMID 15531877]; EBNA1BP2 (CORUM) [PMID 12777385]; EEF1A1 (CORUM) [PMID 12777385, 12840015]; EEF1G (CORUM) [PMID 12840015]; EEF2 (CORUM) [PMID 12777385]; EFTUD2 (CORUM) [PMID 11991638, 12840015]; EIF4A3 (CORUM) [PMID 11991638]; ELAVL1 (CORUM) [PMID 19029303]; EMD (CORUM) [PMID 17620012]; ESS2 (CORUM) [PMID 11991638]; EWSR1 (CORUM) [PMID 15531877]; FBL (CORUM) [PMID 12777385]; FRG1 (CORUM) [PMID 11991638]; FUS (CORUM) [PMID 15531877, 17765891]; GNL3 (CORUM) [PMID 12777385]; GPATCH1 (CORUM) [PMID 11991638]; GTF2F1 (CORUM) [PMID 15711563].
HNRNPU is in a complex with H1-1 (CORUM) [PMID 17620012]; H1-10 (CORUM) [PMID 12777385]; H1-3 (CORUM) [PMID 12777385]; H2BC14 (CORUM) [PMID 12777385]; H3C1 (CORUM) [PMID 17620012]; H3C10 (CORUM) [PMID 17620012]; H3C11 (CORUM) [PMID 17620012]; H3C12 (CORUM) [PMID 17620012]; H3C2 (CORUM) [PMID 17620012]; H3C3 (CORUM) [PMID 17620012]; H3C4 (CORUM) [PMID 17620012]; H3C6 (CORUM) [PMID 17620012]; H3C7 (CORUM) [PMID 17620012]; H3C8 (CORUM) [PMID 17620012]; HDGF (CORUM) [PMID 17620012]; HNRNPA1 (CORUM) [PMID 11991638, 12777385]; HNRNPA2B1 (CORUM) [PMID 11991638]; HNRNPA3 (CORUM) [PMID 11991638]; HNRNPC (CORUM) [PMID 11991638]; HNRNPDL (CORUM) [PMID 15531877]; HNRNPF (CORUM) [PMID 11991638]; HNRNPH1 (CORUM) [PMID 11991638, 15531877, 17765891]; HNRNPK (CORUM) [PMID 11991638, 17620012]; HNRNPL (CORUM) [PMID 17620012]; HNRNPM (CORUM) [PMID 11991638, 12777385, 15531877].
HNRNPU is in a complex with HNRNPR (CORUM) [PMID 11991638, 17765891]; HNRNPUL1 (CORUM) [PMID 15531877]; HSPA5 (CORUM) [PMID 12840015, 17765891]; IGF2BP1 (IntAct/CORUM) [PMID 11278713, 12024010, 12777385, 14681455, 19029303, 23640942]; ILF2 (CORUM) [PMID 12777385, 15531877]; ILF3 (CORUM) [PMID 12777385, 15531877, 17620012, 17765891]; IQGAP1 (CORUM) [PMID 17620012]; ISY1 (CORUM) [PMID 11991638]; LEMD3 (CORUM) [PMID 17620012]; LMNA (CORUM) [PMID 17620012]; LMNB1 (CORUM) [PMID 17620012]; LSM2 (CORUM) [PMID 11991638]; LSM3 (CORUM) [PMID 11991638]; LSM8 (CORUM) [PMID 17620012]; LUC7L2 (CORUM) [PMID 12777385]; LYAR (CORUM) [PMID 12777385]; MAGOH (CORUM) [PMID 11991638]; MATR3 (CORUM) [PMID 12840015]; MCM2 (CORUM) [PMID 17620012]; MCM4 (CORUM) [PMID 17620012]; MCM6 (CORUM) [PMID 17620012]; MSH2 (CORUM) [PMID 12840015]; MTREX (CORUM) [PMID 11991638]; MYBBP1A (CORUM) [PMID 12777385]; NAP1L1 (CORUM) [PMID 12777385].
HNRNPU is in a complex with NCL (CORUM) [PMID 12777385, 17765891]; NMI (CORUM) [PMID 17620012]; NOLC1 (CORUM) [PMID 12777385]; NOP56 (CORUM) [PMID 12777385]; NOP58 (CORUM) [PMID 12777385]; NPM1 (CORUM) [PMID 12777385]; NR3C1 (CORUM) [PMID 9353307]; PABPC1 (CORUM) [PMID 11991638]; PDCD4 (CORUM) [PMID 17620012]; PFKL (CORUM) [PMID 12840015]; PLRG1 (CORUM) [PMID 11991638]; PNN (CORUM) [PMID 11991638]; POLR2A (CORUM) [PMID 15711563]; PPIE (CORUM) [PMID 11991638]; PPIL1 (CORUM) [PMID 11991638]; PPIL3 (CORUM) [PMID 11991638]; PPWD1 (CORUM) [PMID 11991638]; PRP4K (CORUM) [PMID 11991638]; PRPF19 (CORUM) [PMID 11991638]; PRPF6 (CORUM) [PMID 11991638]; PRPF8 (CORUM) [PMID 11991638, 12840015]; PWP1 (CORUM) [PMID 12777385]; RALY (CORUM) [PMID 11991638, 15531877]; RB1 (CORUM) [PMID 17620012]; RBL2 (CORUM) [PMID 17620012].
HNRNPU is in a complex with RBM22 (CORUM) [PMID 11991638]; RBM28 (CORUM) [PMID 12777385]; RBM8A (CORUM) [PMID 11991638]; RBMX (CORUM) [PMID 11991638]; RPL10 (CORUM) [PMID 12777385]; RPL10A (CORUM) [PMID 12777385]; RPL11 (CORUM) [PMID 12777385]; RPL12 (CORUM) [PMID 12777385]; RPL13 (CORUM) [PMID 12777385]; RPL13A (CORUM) [PMID 12777385]; RPL14 (CORUM) [PMID 12777385]; RPL15 (CORUM) [PMID 12777385]; RPL17 (CORUM) [PMID 12777385]; RPL18 (CORUM) [PMID 12777385]; RPL18A (CORUM) [PMID 12777385]; RPL19 (CORUM) [PMID 12777385]; RPL21 (CORUM) [PMID 12777385]; RPL22 (CORUM) [PMID 12777385]; RPL23 (CORUM) [PMID 12777385]; RPL23A (CORUM) [PMID 12777385]; RPL24 (CORUM) [PMID 12777385]; RPL26 (CORUM) [PMID 12777385, 19029303]; RPL27 (CORUM) [PMID 12777385]; RPL27A (CORUM) [PMID 12777385]; RPL28 (CORUM) [PMID 12777385].
HNRNPU is in a complex with RPL29 (CORUM) [PMID 12777385]; RPL3 (CORUM) [PMID 12777385]; RPL30 (CORUM) [PMID 12777385]; RPL31 (CORUM) [PMID 12777385]; RPL32 (CORUM) [PMID 12777385]; RPL35 (CORUM) [PMID 12777385]; RPL35A (CORUM) [PMID 12777385]; RPL36 (CORUM) [PMID 12777385]; RPL36A (CORUM) [PMID 12777385]; RPL37A (CORUM) [PMID 12777385]; RPL39 (CORUM) [PMID 12777385]; RPL4 (CORUM) [PMID 12777385]; RPL5 (CORUM) [PMID 12777385]; RPL6 (CORUM) [PMID 12777385]; RPL7 (CORUM) [PMID 12777385]; RPL7A (CORUM) [PMID 12777385]; RPL8 (CORUM) [PMID 12777385]; RPL9 (CORUM) [PMID 12777385]; RPL9P7 (CORUM) [PMID 12777385]; RPL9P8 (CORUM) [PMID 12777385]; RPLP0 (CORUM) [PMID 12777385]; RPLP1 (CORUM) [PMID 12777385]; RPLP2 (CORUM) [PMID 12777385]; RPS11 (CORUM) [PMID 12777385]; RPS12 (CORUM) [PMID 12777385].
HNRNPU is in a complex with RPS13 (CORUM) [PMID 12777385]; RPS14 (CORUM) [PMID 12777385]; RPS15 (CORUM) [PMID 12777385]; RPS15A (CORUM) [PMID 12777385]; RPS16 (CORUM) [PMID 12777385]; RPS17 (CORUM) [PMID 12777385]; RPS18 (CORUM) [PMID 12777385]; RPS2 (CORUM) [PMID 12777385]; RPS23 (CORUM) [PMID 12777385]; RPS24 (CORUM) [PMID 12777385]; RPS29 (CORUM) [PMID 12777385]; RPS3A (CORUM) [PMID 12777385]; RPS6 (CORUM) [PMID 12777385, 19029303]; RPS7 (CORUM) [PMID 12777385]; RPS8 (CORUM) [PMID 12777385]; RPS9 (CORUM) [PMID 12777385]; RSL1D1 (CORUM) [PMID 12777385]; SAP130 (CORUM) [PMID 17620012]; SART1 (CORUM) [PMID 11991638]; SCYL2 (CORUM) [PMID 12777385]; SF3A1 (CORUM) [PMID 11991638]; SF3A2 (CORUM) [PMID 11991638]; SF3A3 (CORUM) [PMID 11991638]; SF3B1 (CORUM) [PMID 11991638]; SF3B2 (CORUM) [PMID 11991638].
HNRNPU is in a complex with SF3B3 (CORUM) [PMID 11991638]; SFPQ (CORUM) [PMID 12840015]; SLC25A5 (CORUM) [PMID 12777385]; SLU7 (CORUM) [PMID 11991638]; SNRNP200 (CORUM) [PMID 11991638, 12840015]; SNRNP40 (CORUM) [PMID 11991638]; SNRPA1 (CORUM) [PMID 11991638]; SNRPB (CORUM) [PMID 11991638]; SNRPB2 (CORUM) [PMID 11991638]; SNRPD1 (CORUM) [PMID 11991638, 17620012]; SNRPD2 (CORUM) [PMID 11991638]; SNRPD3 (CORUM) [PMID 11991638]; SNRPE (CORUM) [PMID 11991638]; SNRPF (CORUM) [PMID 11991638]; SNRPG (CORUM) [PMID 11991638]; SNU13 (CORUM) [PMID 12777385]; SNW1 (CORUM) [PMID 11991638, 12840015]; SRP14 (CORUM) [PMID 12777385]; SRPK1 (CORUM) [PMID 12777385, 15531877]; SRRM1 (CORUM) [PMID 11991638]; SRRM2 (CORUM) [PMID 11991638]; SRSF1 (CORUM) [PMID 11991638]; STAU1 (CORUM) [PMID 19029303]; SYF2 (CORUM) [PMID 11991638]; SYNCRIP (IntAct/CORUM) [PMID 11278713, 11991638, 12024010, 14681455, 19029303, 23640942].
HNRNPU is in a complex with TAF15 (CORUM) [PMID 15531877]; TARDBP (CORUM) [PMID 15531877]; TCOF1 (CORUM) [PMID 12777385]; TFIP11 (CORUM) [PMID 11991638]; THRA (CORUM) [PMID 17620012]; TOP1 (CORUM) [PMID 12777385]; TUBA1A (CORUM) [PMID 12777385]; TUBB (CORUM) [PMID 12840015]; TUBB1 (CORUM) [PMID 12777385]; TUFM (CORUM) [PMID 12777385]; U2AF1 (CORUM) [PMID 11991638, 12777385]; U2AF2 (CORUM) [PMID 12777385]; UBR5 (CORUM) [PMID 12840015]; WDR83 (CORUM) [PMID 11991638]; XAB2 (CORUM) [PMID 11991638]; YBX1 (IntAct/CORUM) [PMID 11278713, 12024010, 12777385, 14681455, 19029303, 23640942]; YWHAE (CORUM) [PMID 17620012]; YWHAQ (CORUM) [PMID 17620012]; ZCCHC8 (CORUM) [PMID 11991638].